# tyrosine 3-monooxygenase activity

Organism: Gallus gallus
Source: Gene Ontology annotations
Aspect: molecular function
Evidence codes: IBA biological aspect of ancestor; IEA electronic annotation

Catalysis of the reaction: L-tyrosine + tetrahydrobiopterin + O2 = 3,4-dihydroxy-L-phenylalanine + 4-alpha-hydroxytetrahydrobiopterin + H2O.

Genes annotated directly (2):
- TH (tyrosine hydroxylase): enables, IEA; IBA
- THL (tyrosine hydroxylase): enables, IBA

Identifier: GO:0004511
Synonyms: tyrosine 3-hydroxylase activity; tyrosine hydroxylase activity
Parent terms: is a oxidoreductase activity, acting on paired donors, with incorporation or reduction of molecular oxygen, reduced pteridine as one donor, and incorporation of one atom of oxygen
